peptide catabolic process
Homo sapiens, Harmonizome dataset GO Biological Process Annotations 2023

The chemical reactions and pathways resulting in the breakdown of peptides, compounds of 2 or more (but usually less than 100) amino acids where the alpha carboxyl group of one is bound to the alpha amino group of another. (Gene Ontology, GO_0043171)

Link: http://amigo.geneontology.org/amigo/term/GO_0043171
Set type: biological process
Association: gene-biological process associations from curated gene annotations
Measurement: association by literature curation

Genes (22):
DPEP1, DPEP2, CTSH, ACE, NAALADL1, ENPEP, CPQ, ECE1, ERAP1, IDE, MME, LTA4H, TRHDE, LVRN, ERAP2, LOC440434, ANPEP, TPP1, NPEPPS, LNPEP, XPNPEP1, ADAMTS13
